Organism: Homo sapiens
Source: ChEA3 tissue library, pancreas
Content: genes co-expressed with the factor in samples of this tissue

Co-expressed genes (300):
POU5F2, NPAP1, ZNF382, YAF2, ZNF490, MAGI2, KRABD5, ZNF891, ZNF527, CNKSR3, IRAK1BP1, MRPS17P1, ZFP14, GLB1L3, ZNF791, PCDHA9, STMND1, ZNF675, TCTN1, PCDHGA8, ZNF843, OR7D2, CEACAM22P, EPC1, AKAP6,
SSBP2, THAP6, FOXP1, SCAI, CTD-2554C21.2, IFT38, ZNF426, AGO3, SERPINA10, COX18, AGXT, LRP2BP, ZNF480, GHR, ZNF396, ZNF19, ZNF793, ZNF713, BBIP1, FADS6, TCF23, C2orf92, ARSG, RP11-153I24.5, RIMS2,
ZNF383, SPATA7, CFAP107, PDE6A, GFRAL, PABPC1P11, ANKS1B, UBE3D, IDO2, HERC2P5, DET1, PCDHGA6, PINLYP, PCDHGB8P, AC073065.3, WNT9B, SRSF12, CCDC38, HYKK, SLC4A5, ASB18, AK9, AC010287.1, ZNF557, RP11-586D19.1,
ETF1P2, HERC2P8, AGBL4, ETFBKMT, ZNF774, NANOG, ZNF626, RP11-111M22.2, ZNF665, EYS, FAM227A, GSG1, ZNF135, DRC8, KIF6, ASGR1, UPB1, FAM153CP, ATCAY, RNF115, TYW5, ZDHHC15, GPATCH2L, CYP3A43, CFL1P1,
WNK3, RP11-504P24.3, GPALPP1, CRX, MED28, XKR4, CHRM5, NEK5, ZNF506, RP11-226E21.4, ZNF431, FCAR, ZNF154, ZNF442, CTB-167G5.6, MORN3, ZNF556, ATP6V0D2, ATP6V0A2, DAPK2, OPHN1, NSUN4, MBD5, ZNF835, AC110926.4,
SPRYD4, ZNF583, SOX6, ZNF280D, STXBP4, COLEC12, CCDC30, AP4S1, DRAXIN, TSPAN10, CFAP97D1, ZBTB8A, ATP1A4, RP11-809N15.3, SPATA6L, ZBTB37, ZNF714, ABCC9, CCL16, RP11-566K19.12, PCDHGA5, TRMT10B, DDX25, ZNF225, PKD2L2,
RP11-386I23.1, ZKSCAN7, OPRM1, CRYBB2P1, HYDIN, ZBTB8B, ZNF250, RP11-286N22.8, ZNF141, EFCAB5, LRRD1, DCDC1, RP11-648O15.1, ZNF347, SNTG1, NUBPL, ACSL6, SCN11A, RHBG, STPG1, SUGT1, ART3, ZNF814, MDM4, ORC4,
CYP20A1, SAG, ENPP6, NPFFR1, KCTD19, RAB3IP, STKLD1, ZNF585A, CA5B, ZNF529, ZNF70, GPR155, TMEM266, LRTOMT, FABP2, ESRRG, TRMT9B, SLC19A4P, PPP5D1P, CC2D2A, FBXL20, MYCBPAP, ZNF85, FAM47E, MTRNR2L10,
MTRNR2L1, ZNF345, PAAF1, ZNF234, KSR2, CTD-2521M24.4, CYP1A2, LRRC57, USP8, ADAM29, YWHAQP5, XPNPEP3, HSD17B13, ASPA, DMAC2L, CYP4F8, RP11-624J6.2, CTC-539A10.7, GFOD2, MAS1, ZNF605, FRRS1L, ZNF620, CACNB2, TMEM78,
IZUMO2, POU6F2, AC016712.1, RP5-1198O20.5, ICA1L, WDR93, LRRC36, ZNF273, RPP14, SEPTIN7P2, PTGR2, ZC3H8, CEP126, SIAH1, NMNAT1, TVP23C, AP006285.1, AP006285.2, LRIG2, EFHC1, RP11-254B13.4, KCNJ6, MLYCD, CDKL5, SLC52A1,
IHO1, LRRC37A7P, FAM186A, SHPRH, AC156455.2, AMD1P4, IRGQ, RPLP0P2, TMEM116, ADRA1A, DNAAF1, LINC03042, TM2D3, PDCD6IPP2, MYO16, AL360294.1, DOCK8-AS1, PLEKHD1, FAM241A, NT5DC3, TNRC6B, ACKR2, VSNL1, HMGB1P39, RP11-551L14.4,
MTRNR2L11, ZNF716, RPS6KA6, GRM7, GPR82, CATSPER2, SCN3B, SLC60A2, RP4-701O16.5, CTC-281F24.3, ZNF677, FGGY, AMER2, SGK3, ZNF765, PCDH11Y, ZNF37A, SPATA17, MLANA, ZNF101, MIA2, OAZ3, LRRC2, MDS2, LRRC49

Transcription factor: ZNF660 (zinc finger protein 660)
